Gene set: MZ in posterodorsal (superior) parietal cortex
Species: Homo sapiens
Database: Harmonizome dataset Allen Brain Atlas Prenatal Human Brain Tissue Gene Expression Profiles
Set type: tissue
Association: gene-tissue associations by differential expression of gene across tissues
Measurement: gene expression by microarray

High expression (797):
SPATA3, MAGEA1, MED12, CAPN15, DCAF15, CYTH1, NPIPA5, KRT16P2, NNT, ZMIZ1, C3orf49, NPIPA3, ZNF880, PCNT, LINC00342, NPIPB8, NPIPB5, ALMS1P1, DENND4B, PTEN, IQCN, TBC1D16, KMO, BSN, ELP1,
CCT6A2P, LINC00294, ZNF726, NPIPB4, WDR44, B4GALNT4, RB1CC1, CCT6A, APOC3, OR8K1, GRHL1, EIF3E, ZFAT, SHANK1, TTBK1, MCF2L, ALMS1, CEP104, TTC3, OR4X1, TMEM120B, EBF4, ZNF223, ZNF711, WTIP,
ZNF737, LINC00997, HR, ZNF208, TENT4A, COL28A1, ZNF254, PACS2, NSD2, ZNF85, TRAF7, SRSF10, SBF1, ZNF730, FOXN3-AS2, KRTAP10-10, ZNF736, ZNF92, ZNF155, PRSS35, CIC, MICALL1, KREMEN1, TRIM28, NPIPB15,
GFM1, WIZ, ZNF728, ZNF595, LINC00622, SLC5A1, GLI4, LOC100131479, SHC3, ARID1A, PTPN11, EEF1A2, RGS12, ERMN, RAX, ZNF750, ZSWIM8, PABPC4, IL17RD, ZNF962P, ZNF853, IL21, ZNF141, ZNF493, PLA2G10,
RABL6, OBSCN-AS1, LOC730110, TMEM200C, IPO5, ZC3H7B, SCRT2, LRP3, ZNF429, DROSHA, ABCA12, RAB43, ZNF43, CYP3A4, ZNF676, EOGT, SAMD1, ZNF117, SLC10A1, HDAC5, CSDE1, S100P, MPRIP, LINC01000, ZNF91,
VPS53, C9, NR2E3, KIF12, PRAP1, ZNF675, TEX55, PPP6R1, LRRC19, CST7, SCGB1D1, DUSP8, ZNF714, CUX2, ZBTB4, CAND1, SSMEM1, PKD1L2, ANKRD24, SP2, CEP290, PPP1R12C, AFF1, ARL4C, CBX5,
APOA1, JPH4, IGIP, STRBP, ZNF492, SETD2, ZNF721, EAF1, CAMSAP2, AIMP1, SS18, JPH3, VN1R1, DIO2, MAP3K10, SERPINA4, SACK1H, GATD1, AIM2, SCGB1D2, ZNF761, SENP7, HOOK3, CHML, PLN,
GLB1L3, FBRSL1, BIRC6, THSD7B, MARCHF8, CNR1, ZNF738, DOCK10, NKX2-8, RERGL, BRD10, ZNF56P, SLAIN2, BICD2, WFDC21P, AK9, RHEX, PCDH18, NSMF, ZNF138, TPGS1, LXN, MIR4453HG, ZNF626, ARHGEF35,
TAF1D, NPAS1, NOA1, GDPD4, ALPK2, DVL1, USP38, MROH7, CYP3A7, UBE3A, SLC14A1, RGS5, ZNF66, MGAT4D, ZNF562, CCDC85C, ZNF281, PCDHB19P, SPMIP10, IQCF2, ZNF655, LPIN2, TSTD2, IPO7, MAP3K6,
ABCD3, TAS2R19, REPIN1, LGALS13, RBM15B, C11orf58, CNOT6, ZNF644, COL4A1, ZNF600, KIF21B, DIS3, ARHGEF12, FILIP1L, ZFTA, TPP2, ZNF431, RBBP4P1, PABPC3, HSPC081, SPATA31E1, NPDC1, ZNF733P, GP1BB, PCDHGB5,
EIF3M, ZNF479, LOC727930, IRAK2, CRIPTO3, LOC100132658, ESX1, LY9, LOC100289026, MKNK2, PANK1, RNF17, OR10G8, ZNF813, PFAS, ZNF772, FAM167B, TCF19, PDXDC2P, UQCRBP1, CEP295, FAM47A, ZCRB1, MAML1, CYP20A1,
PRDM2, ZBTB2, GRIK5, PCARE, ASPNAT, OBSCN, ZNF680, CDK16, DNAJC18, ZNF107, ZNF826P, SET, C1QTNF4, SYNPO2L, ADGRL4, NSRP1, RTRAF, SVEP1, CICP26, PHKB, BDP1, TCERG1, SPATA9, ANKH, ELL2,
SEMA6B, RPL23AP7, ZNF678, ZNF121, ITGA5, XDH, ATN1, ADAR, CRKL, ITGA1, PRX, COBLL1, SETP10, AGO4, CBX3, LOC440311, TOP2B, SHANK3, ASXL3, CDC42BPB, TBC1D13, VSTM2A, ZCCHC14, SCRIB, MAPK6,
RPL6, PLS3, CXCL6, C10orf62, MDM4, CILP, CEP162, BRWD3, NSA2, ZMIZ2, SLC38A11, SEPTIN7P2, ATG3, KDM6B, ANKRD12, SBNO1, MBOAT2, VPS50, PDPK1, LEF1-AS1, OR4C45, GHDC, RRN3P2, MFN2, GOLGA4,
NLRP12, CCDC112, CIBAR1, LOC100130357, TRPV4, ABHD17C, CRCP, IL1RAP, LOC401913, ETS1, PDCD4, CD70, USP28, MAFB, ZNF321P, PLD5, SLC13A1, SFTPA1, PPP1R16B, PPP1R16A, TCEANC2, PDZD4, TAF1, LOC646719, PMS2P1,
ARHGEF18, ZBTB33, HHATL, TPBG, VWA7, LINC00999, BRWD1, VPS35L, IGF1, PPA1, CCDC152, UPF3B, NBPF1, NACA, BACH1, KCNJ2, CNOT6L, MTIF3, CEP57, RWDD1, CRACD, KCNJ3, CROCCP2, TECTA, UACA,
FOXF2, ABI1, ASB9, INPP5E, KIAA1586, ZNF430, ROBO1, URB1, KDM4C, USP16, GOLGA6L1, DUBR, NR2F2-AS1, STK24, MEPE, CMPK1, MAF, LINC02693, MTURN, ZNF800, FBXO34, AP1S2, BLZF1, LOC440461, EXOSC2,
WWP1, PKN1, ERO1B, NTN4, CATSPER2, GATAD2A, LARS1, SFPQ, FAM95C, COXFA4L2, PDE3A, CALCB, PAPOLA, KRIT1, ZNF592, PIDD1, LRRC7, GXYLT1, HECA, STRN, MTMR7, FRG1, ZNF708, ANKRD23, AHCTF1,
MIR155HG, GABPB1-IT1, TIPE3, CYP3A5, ROCK1, ZNF44, TATDN1, ZNF160, ZRSR2, KCNH2, TET3, MLLT6, ALX4, DCANP1, KCNS3, GRIK2, CIBAR1P2, LOC100506282, FRG1BP, JPX, IBTK, GRIN2B, NOP53, KIF3B, BTBD18,
C7, C6orf132, MTCL1, SHPRH, SORCS3, ANKRD50, OVOL3, CCDC117, SIM1, LRRC8B, ZNF99, HSF1, MDGA1, RBM34, CXCL14, EIF5B, ADARB2, CLNK, WDR36, HHIPL2, RIPOR2, ARHGAP35, NIPBL, FASN, HNRNPDL,
CPAP, KIF26A, CYP27C1, PCDHA9, ZC3H12B, ALG10, PHAX, NEK4, USP12, ANKRD13B, MCTP2, MMP16, PRRC2C, FCER1A, MAS1, EP300, FSCN2, TRAK2, LDLRAD4, SNORD81, PAXBP1, NCOR2, GOLGB1, RNF111, VIRMA,
ZNF468, CRH, A4GALT, CES2, PML, OR5M3, CCDC88A, ADPRM, CWC27, HTR1F, TMEM87B, PCF11, WAC, CACNG2, VWDE, RANBP9, CRAMP1, CAB39L, CRIPTO, FLJ38576, SOCS4, OR2D3, LOC645937, SCN8A, PPP2R5E,
ZNF213, C11orf52, DKFZP586I1420, DCTN4, SRD5A1, SLC25A46, MCCC1, MARCHF7, CSPP1, ZXDC, HLCS, RNPC3, ST13, SP8, LINC00671, GTF2H3, ERP44, L3MBTL4, EPC1, ZNF681, LOC728024, LRRC8D, ATOH8, VASH1, ERICH4,
MAP3K2, COPG2, C20orf202, PTPRR, YBX3, ZNF33B, FOXN2, SMURF2, PHF20L1, PM20D1, WFIKKN1, ZEB1, DCX, IGBP1, FAM162B, ANKRD36BP2, HSDL2-AS1, RASD2, RAB2B, MGAT5B, FLJ42627, GUCY1A2, RNF216, LOC730234, NETO2,
ESRRA, SACS, USP42, MRE11, LOC100133150, ZNF334, RIF1, CEP97, PLGRKT, DMTF1, EIF3L, USP34, PABPC1, CALCRL, PCDHB16, MUS81, POU3F4, GNPAT, LCOR, PAQR5, LONRF2, INTS6, SHC4, RPH3A, TCP1P3,
UBE2Q2, RAD52, SPEN, EPM2A, MAN1A2, ARHGAP11B, RBM26, CLECL1, EXOC3-AS1, NLRC3, ZNF273, SLC6A16, ZNF184, SLC39A6, CCNH, SSBP4, CFDP1, NUP153, CPED1, DICER1, LINC02210, THAP12, ALKBH8, EIF5, RHNO1,
ANKRD36C, UQCRHP2, FLT1, SH3BGRL, RAI14, FGD5, FBXO41, HECTD2, SLC25A25, P2RY14, KCNJ2-AS1, PLEK2, LRRFIP1, DPF3, PDS5B, ALX1, NPLOC4, EIF4EBP2, SLC12A2, BNC1, CCNC, OR4F21, MAGI2, CEP131, HTRA3,
RPL17P50, KIF27, FASTKD5, ATF5, TBC1D4, OTOR, SYNCRIP, ZNF268, MEX3D, EQTN, CDC7, TDRD3, BICDL1, PTPRB, UHMK1, METAP1D, TP53INP2, FMNL3, TTN, PARP11, SPTY2D1, CIDEB, NUTM2E, ZNHIT6, FGD3,
MNT, CCDC73, ATP5PO, CHIC1, LOC100294391, PMAIP1, KCNA3, DCP2, ADAM12, CAVIN4, AKT3, MAZ, SNAI3-AS1, CEP78, LPIN1, PIERCE2, AFG3L1P, ACOT6, AFF4, USF2, AFAP1-AS1, TMF1, TUBE1, CBLL1, SPATA31G1,
GCNA, PGR, LRCH1, NUP155, NEAT1, PIK3CA, RPS24, OR10AD1, WFIKKN2, SMCHD1, NKTR, BTBD8, TUT7, NFYB, HYCC2, GNAQ, H2BW2, ARID4B, TMEM250, PEX6, KIF2A, DCTN6, STEAP1, NSUN6, ANAPC1P1,
CACNA1H, RABGAP1L, EEF2, HNMT, MYO1B, TMEM8B, EIF3LP3, BIRC2, RRP12, SPOPL, ZNF812P, TFAP2E, RC3H1, FARP1, RPL31, RUFY3, SLC10A4, CCDC154, PTPN2, MAPK8, FLJ45248, CEP192, OLFML2A, ZNF366, KIF5B,
FBXO11, TXNL1, ARFGAP1, MAX, APC, FLRT1, CCNG1, LOC646870, GCLM, CRYBA4, ASIC3, CEP350, NLK, MAP4K5, RPL21, ARHGAP21, GSE1, LOC100289230, DNAJC5B, SAMD4B, SMARCAD1, BET1

Low expression (775):
PRLH CPSF4L CIMIP2A DYNLL1 CHCHD1 ABCC10 GP9 SLC22A16 LDHC BARX1 NLRP6 RHEB ADAMDEC1 OR4D11 NIT2 KCNJ11 TPI1 APOBEC3G EEF1A1 LMF2 KSR1 BICRA MISP PLBD2 MRPL55
KIF18B ANGPT4 MAP3K12 CTRC CRIP3 MYADM GEMIN8P4 EDARADD BEX3 SLC2A8 DCT UBL5 PYCR1 MRGPRG-AS1 NEU3 DKFZP434A062 MYL6 RAB20 FGFRL1 MYRF EPN1 CALM2 FAM110C ZNF593 DNAAF19
RPLP0 MANBAL TEX264 TAP2 CPLANE2 MRPS12 UQCC3 HDDC3 ZSCAN10 IZUMO4 SLC6A9 RIN3 C11orf40 UNC5B-AS1 PGAM1P5 IL21R SLC43A1 PNKD SLC47A1 DBX1 MLNR PTRH1 METTL1 CHAC1 MRPL14
PILRA SURF4 LINC00852 MEA1 VEGFA GUCA2A PNPLA4 TPSAB1 GRWD1 KCNK13 MTFP1 GJD3 LILRB3 TMEM147 RTCB KRTAP10-12 PSENEN IFNA16 SLC61A1 ENO1 SIRT6 DND1P1 CHRFAM7A MRPL46 MRPL28
FUT6 NR5A2 ASB6 TGM7 CNDP2 HMBS CSH1 LAMTOR2 HAP1 ACOT8 MRPL17 ZFYVE21 CTNNA3 ADPRS SLC17A3 BCAP31 LCN1 TMEM234 NAXD TCTN2 KDELR1 PTPRA GJB6 LYPD2 CYB561D2
MALSU1 SRMS VKORC1 DPM3 RHOD TEDAR TPI1P2 LAIR1 CDC50B D2HGDH HAX1 ZNF576 PSMD4 CCNP CRELD2 PTCRA PEX11B CRYGN MAG ARF5 ZDHHC4 NAT14 EIF6 RNF139 IKBKG
SPANXB1 SDHAF4 TLR2 CLCN7 MRPS26 FLCN YIPF1 AAK1 LOC440173 KRTAP5-2 P2RY2 C11orf68 DHX34 GREM1 ESYT3 ZBTB11-AS1 LOC100132319 LOC100132304 PLIN5 CTSB MRPL27 LMAN1L CPLX3 HSPB6 CD27-AS1
NAGK MAGEA12 FAM201A PGPEP1L ITM2B COPRS LLGL2 ITIH1 ISCA2 FMO4 TMEM170A AAMP PGK1 MYOZ2 NDUFB2 UPK3B MYDGF SLC6A18 NTN3 SRA1 TMEM134 FZD9 MS4A7 VPS35 CCL21
OR2S2 NAXE DPM2 TRPV5 SYCN SQSTM1 B3GNT1 MUL1 MRPL52 SLC22A31 MRPL2 ARMH3 GABRP TRAPPC5 SERPINB10 LILRA4 ABCF3 LOC729732 DHRS2 NUDT18 SLC52A2 TUT1 CMKLR2 LDHD TMEM9
PSMB1 CYGB SDF2 OLMALINC GABRR3 VPS25 OR2M1P P2RY4 LINC00479 VPS18 ZNF691 DOC2GP SLC37A4 KRTCAP2 C6orf47 SPOP CLDN16 MRPS28 MUC2 PLOD1 SLCO1B7 IFT43 ASH2L TIMM23 TMEM63A
RER1 RHEBL1 MRPL41 PKP1 KRTAP4-12 RNF26 KLHDC7A LMAN2 SH2D3A LRPAP1 SMURF1 TNFSF4 TUBB4B CHIT1 PRICKLE1 MYL12A ZC3H12D ALDH4A1 SOAT2 TUBA4B LOC100128775 DDOST CHID1 PIGV TSPO2
SPATA4 WDR59 GLB1 S1PR2 SPATA12 HACL2 ZNF876P LRRC75A USP11 MYOT CARD19 CDHR2 EGR3 ESR1 SLC22A12 RNF181 ABHD12B TMEM215 PIGS EFTUD2 BLK SIGLEC17P XKR9 C1QTNF8 CCL3L1
C2orf42 SOX10 GPR15 SLC25A28 PIGT SUPT20HL1 SPDEF SLC38A8 KRT35 SSNA1 NR1H3 DNAAF10 P2RY10 NUDT7 CASP9 CD320 SCAMP4 ABCA2 ZNRD2 RRAGC STYXL2 KCNK5 ICAM4 TMEM208 AQP6
ADARB2-AS1 B9D1 TCEA2 DPCD NDUFA13 OR13C4 OR51G2 MEST DKKL1 PERM1 OR6C74 CDS2 PRR32 OR8U9 PMVK TMEM38A CYP1B1-AS1 KIAA1614 DNAI7 OR52A1 OR10W1 LOC402644 RASSF9 ADAMTS8 SLX9
RDH14 MCHR2 TRPM2 DIPK1B DPEP3 PDIA3P1 TMEM205 LOC400590 KCNG2 PRTN3 SLC35F6 NMUR2 OR7G2 GET4 MTCH1 PTX4 OPN1SW BUD23 TCAF2 C16orf78 INTS5 NUDT16L1 SLC6A5 C16orf95 PGAM4
PGAM1 CLCN1 ZNF648 PGAM5 COA3 PPIAL4G OR2Z1 TEC SLC35B1 OR2H2 ADAM7 SLC16A6P1 CFHR4 PGAP3 CD27 CDC50A COL17A1 LOC729680 TLX2 ATP6V1F ARMH1 ALG1 GPR176 CLEC4E XCR1
OR6X1 PLPP2 FICD TAAR6 TTC4 TARBP2 PRDX5 RHBDD2 KRTAP13-2 PEX11A B9D2 RPP25L NAGS LOC100131943 NPPB CTAGE15 MRTO4 EPOP OR2T33 LDAF1 MSR1 MANF TMOD4 AKR1B10P1 CBY1
RNF167 SSTR2 SPATA46 DECR2 IRF8 SCGB2A2 ANXA2P1 MRNIP MIP KBTBD13 ARSA MSRB1 TUBB7P PTPRF COL6A5 EFHC2 LMF1 ALKBH6 DHRS7B TMEM259 SEBOX HCK CDC34 ACAA1 FDX2
ATP5MC3 WDR73 CNTNAP3P2 COL27A1 KRTAP6-2 ARHGAP27 LINC00957 SLC25A48 DEFB132 BCAS4 ANAPC2 FAM86C2P C8G MTMR14 GGT7 PSTPIP2 TM9SF4 TSPY1 LOC79999 ZNF833P TMUB2 DDX28 ACOT2 ACP5 MYBL2
OR6C65 IRF3 PDCL3P4 KRTAP6-1 CLCNKA GAS6 UGT2A1 DCUN1D3 ERGIC1 DUSP13B FCER2 SLC16A6 ARSG CD37 OTOP2 PRKCQ RPL13AP17 RRP36 MRPS18B BTRC TCTA ABCB6 ASTN2 DNPH1 RASSF7
ECHS1 SCN4A TDRD9 CALHM3 SMYD3 SLC22A17 MYOD1 LRRIQ3 SOD1 MYO1H HS3ST3A1 PFDN6 FLG ASB18 DHRS1 ESPN POMGNT1 PSMB9 QPCTL NELFA OR8B3 AGPAT1 ASPDH PARVB LOC729603
CIAO2B DCAF17 SLC37A2 SPRR1B CCL3 SOX14 LPAL2 THNSL2 SLC20A2 ZDHHC16 TBC1D20 IL12RB2 DAD1 WFS1 BSG CLTCL1 DRC12 EIF3B OR8S1 GALNT16 PPT1 FERD3L SRPRA DCBLD1 TNFSF13
CIMAP1D CYP1A1 B3GNT3 NKX1-2 LOC400099 GLT8D1 RIBC1 IFT172 MT1A FXYD3 SVOPL HSD17B1 HAND1 ZNHIT2 SORT1 PEX10 AGTRAP CYSTM1 DYNC2I2 HSD3B7 LINC00482 GSTA1 KRTAP12-1 TSFM CEMP1
NUDT17 SLC25A39 SGK3 ABHD14A NLRP5 NHLRC1 LOC440434 UFSP1 SYP PTPRCAP TTC24 TMSB4XP8 ZNF597 KCNJ4 FAM171A2 PTCH2 ZMYND15 TCL1A LOC554206 TTC36 CLPTM1L POLR3G DHDDS SPANXN5 SMIM24
LAGE3P1 SMTNL1 MEF2D ARSH RNF5 AIFM3 AQP2 PSTPIP1 FCRL2 AP5S1 KDELR3 RHOQP3 KDSR CPE MLIP SLC34A2 PLCD4 PLAUR EPOR CAPN13 RBMY1A3P TMEM198 CFAP61 PSMB6 RPS16
SOD2 WDR77 GJB3 SLC29A2 MIGA2 TNNC1 NAP1L4 RXFP1 GPR83 RUNDC1 NELFE METTL17 CYP11A1 SERPINB9P1 VTCN1 TSPAN3 DEFB118 FKBP2 S100A2 TDO2 SLC27A4 OVCH2 TMEM116 RPUSD1 ATP6V1E2
CCDC12 PFKFB1 LHPP TMEM53 SCRN2 MNX1-AS1 SCO2 TRIM72 OR2AG2 SEMA4D TEX44 HROB COX6C CC2D2B ALKBH1 TINAGL1 DCTPP1 IL1R2 BCKDK NDUFAF1 MOV10L1 PIP4P1 GPR78 LGALS7B CT45A6
RAB25 DND1 TNNT2 PSAP LHFPL5 ZNF579 MAN2B2 KRTAP20-1 CHST4 AJM1 HECTD3 ANKRD39 STX4 HAGH ZBTB3 CSAG3 NCF4 METRNL C1orf35 IHH QSOX1 TUBA8 TJP3 IMP4 SLC27A1
PTCD1 TOP3B RPSA GHITM PSORS1C1 GRHPR TJAP1 UBE2H EXTL3 KRT18P55 BBS4 PRDX6 RHOF FHIP1B EPHX3 SMPX HSBP1 SYNGR1 LMTK2 RNASE13 ADGRG5 HEXA CST5 NME3 SF3B5
ABHD1 PMM1 MAOB SLC7A4 TNP2 SIRPB2 SLC66A2 CIITA TMEM60 PI4KB FGF4 LGALS14 PHB1 MAGED2 IRF2BP1 CKM CIART OR2Y1 GPN2 NRP1 OR8G2P STOML2 TOR3A HLA-A ADAMTS2
OR52N2 LHB ITGAL VN1R5 TMEM61 BABAM1 SMIM43 NGF GPAT4 OR6C76 EBI3 SYPL2 MED31 WNT1 CIMAP1A ACSM5 MTX1 CHMP4A NPY4R RGS19 SORCS2 THSD1 UBL4A KRTAP2-4 LOC729739
